# amyloid-beta metabolic process (GO:0050435)

Organism: Homo sapiens
Source: miEAA, GO Annotations indirect mature

microRNAs (169):
hsa-miR-6859-5p, hsa-miR-411-5p, hsa-miR-125b-5p, hsa-miR-3660, hsa-miR-371a-5p, hsa-miR-6733-5p, hsa-miR-4722-3p, hsa-miR-421, hsa-miR-26b-5p, hsa-miR-3116, hsa-miR-3912-5p, hsa-miR-5584-5p, hsa-miR-7158-3p, hsa-miR-345-3p, hsa-miR-4723-3p, hsa-miR-7160-3p, hsa-miR-4662a-5p, hsa-miR-663a, hsa-miR-6504-5p, hsa-miR-877-3p, hsa-miR-433-5p, hsa-miR-4794, hsa-miR-505-3p, hsa-miR-3153, hsa-miR-7845-5p,
hsa-miR-572, hsa-miR-125a-5p, hsa-miR-553, hsa-miR-6781-3p, hsa-miR-29b-3p, hsa-miR-183-5p, hsa-miR-6787-5p, hsa-miR-4732-3p, hsa-miR-6848-3p, hsa-miR-483-5p, hsa-miR-661, hsa-miR-149-5p, hsa-miR-3182, hsa-miR-2054, hsa-miR-186-5p, hsa-miR-124-3p, hsa-miR-670-5p, hsa-miR-3667-3p, hsa-miR-6131, hsa-miR-4778-5p, hsa-miR-3157-3p, hsa-miR-641, hsa-miR-6872-3p, hsa-miR-1226-5p, hsa-miR-3176,
hsa-miR-4526, hsa-miR-6832-5p, hsa-miR-6747-3p, hsa-miR-616-5p, hsa-miR-6890-3p, hsa-miR-665, hsa-miR-2276-3p, hsa-miR-4730, hsa-miR-3125, hsa-miR-6515-3p, hsa-miR-6800-3p, hsa-miR-3064-5p, hsa-miR-4680-5p, hsa-miR-520a-5p, hsa-miR-211-3p, hsa-miR-197-3p, hsa-miR-6769b-3p, hsa-miR-3663-5p, hsa-miR-2682-3p, hsa-miR-6878-3p, hsa-miR-455-3p, hsa-miR-3651, hsa-miR-15a-5p, hsa-miR-6755-3p, hsa-miR-335-5p,
hsa-miR-1267, hsa-miR-664a-5p, hsa-miR-1-3p, hsa-miR-6727-3p, hsa-miR-1908-5p, hsa-miR-6744-3p, hsa-miR-6787-3p, hsa-miR-374c-5p, hsa-miR-4721, hsa-miR-6861-3p, hsa-miR-4755-3p, hsa-miR-4695-3p, hsa-miR-198, hsa-miR-484, hsa-miR-3183, hsa-miR-6736-3p, hsa-miR-3922-3p, hsa-miR-6728-3p, hsa-miR-1304-3p, hsa-miR-7159-5p, hsa-miR-3616-3p, hsa-miR-6868-3p, hsa-miR-5189-3p, hsa-miR-6739-5p, hsa-miR-6516-5p,
hsa-miR-4487, hsa-miR-4645-5p, hsa-miR-6821-3p, hsa-miR-3529-3p, hsa-miR-16-5p, hsa-miR-30a-5p, hsa-miR-655-3p, hsa-miR-1236-3p, hsa-miR-4319, hsa-miR-107, hsa-miR-339-5p, hsa-miR-9-5p, hsa-miR-3686, hsa-miR-6840-3p, hsa-miR-1277-5p, hsa-miR-378a-5p, hsa-miR-1207-3p, hsa-miR-1299, hsa-miR-3149, hsa-miR-5000-5p, hsa-miR-6499-3p, hsa-miR-562, hsa-miR-1237-3p, hsa-miR-328-3p, hsa-miR-4279,
hsa-miR-193b-3p, hsa-miR-3065-5p, hsa-miR-371b-5p, hsa-miR-6817-3p, hsa-miR-372-5p, hsa-miR-4710, hsa-miR-4757-5p, hsa-miR-4772-3p, hsa-miR-583, hsa-miR-193b-5p, hsa-miR-1-5p, hsa-miR-874-3p, hsa-miR-4787-5p, hsa-miR-615-3p, hsa-miR-1303, hsa-miR-653-5p, hsa-miR-2277-3p, hsa-miR-6807-5p, hsa-miR-34a-5p, hsa-miR-1976, hsa-miR-19b-3p, hsa-miR-203b-3p, hsa-miR-4716-5p, hsa-miR-1248, hsa-miR-7-5p,
hsa-miR-25-5p, hsa-miR-4448, hsa-miR-935, hsa-miR-6734-3p, hsa-miR-525-5p, hsa-miR-29a-3p, hsa-miR-302c-5p, hsa-miR-141-5p, hsa-miR-373-5p, hsa-miR-6843-3p, hsa-miR-29c-3p, hsa-miR-298, hsa-miR-3916, hsa-miR-155-5p, hsa-miR-498-5p, hsa-miR-3617-5p, hsa-miR-4635, hsa-miR-17-5p, hsa-miR-4673
